Organism: Candida parapsilosis CDC317
Source: Gene Ontology annotations
Aspect: molecular function
Evidence codes: IEA electronic annotation

Genes annotated directly (1):
- RPB4: contributes to, IEA

Genes annotated directly: enables, IEA (16):
RPA135, RPA190, CPAR2_502440, RPO21, RPB8, CPAR2_204540, RPC40, RPC11, RPA12, CPAR2_301200, CPAR2_107870, CPAR2_110260, RPO26, RPB11, CPAR2_406490, CPAR2_500440

Genes annotated directly: enables, IEA | contributes to, IEA (5):
CPAR2_109360, CPAR2_201310, CPAR2_401530, GLK1, RPC19

GO term: DNA-directed RNA polymerase activity
Catalysis of the reaction: nucleoside triphosphate + RNA(n) = diphosphate + RNA(n+1). Utilizes a DNA template, i.e. the catalysis of DNA-template-directed extension of the 3'-end of an RNA strand by one nucleotide at a time. Can initiate a chain 'de novo'.
Identifier: GO:0003899
Parent terms: is a 5'-3' RNA polymerase activity
